calcineurin complex
Dictyostelium discoideum, Gene Ontology annotations

A heterodimeric calcium ion and calmodulin dependent protein phosphatase composed of catalytic and regulatory subunits; the regulatory subunit is very similar in sequence to calmodulin.

Identifier: GO:0005955
Synonyms: protein phosphatase type 2B complex
Parent terms: is a protein serine/threonine phosphatase complex; is a intracellular protein-containing complex
Aspect: cellular component
Evidence codes: IBA biological aspect of ancestor; IDA direct assay; IEA electronic annotation

Genes annotated directly (3):
- canA (CaM-dependent protein phosphatase, catalytic subunit): part of, IDA PMID:11352578; IBA; IEA
- cnbA (CaM-dependent protein phosphatase, regulatory subunit): part of, IDA PMID:11352578; IBA
- cnbB (calcium-binding EF-hand domain-containing protein): part of, IBA
